Organism: Homo sapiens
Source: Harmonizome dataset TISSUES Text-mining Tissue Protein Expression Evidence Scores
Set type: tissue
Association: protein-tissue associations from automated text-mining of biomedical literature
Measurement: association by text-mining

Genes (70):
- HSPB9 (heat shock protein family B (small) member 9)
- SYCN (syncollin)
- CCN2 (cellular communication network factor 2)
- PAK2 (p21 (RAC1) activated kinase 2)
- TGFB1 (transforming growth factor beta 1)
- CDH1 (cadherin 1)
- TLR10 (toll like receptor 10)
- SLC5A4 (solute carrier family 5 member 4)
- CASP3 (caspase 3)
- DUSP5 (dual specificity phosphatase 5)
- ANXA5 (annexin A5)
- BAX (BCL2 associated X, apoptosis regulator)
- DGAT2 (diacylglycerol O-acyltransferase 2)
- RAPGEF3 (Rap guanine nucleotide exchange factor 3)
- FN1 (fibronectin 1)
- SLC9A1 (solute carrier family 9 member A1)
- CDH4 (cadherin 4)
- DUSP1 (dual specificity phosphatase 1)
- TGFA (transforming growth factor alpha)
- MST1 (macrophage stimulating 1)
- HAS3 (hyaluronan synthase 3)
- SLC6A6 (solute carrier family 6 member 6)
- AIFM1 (apoptosis inducing factor mitochondria associated 1)
- DUSP6 (dual specificity phosphatase 6)
- HSPA4 (heat shock protein family A (Hsp70) member 4)
- DGAT1 (diacylglycerol O-acyltransferase 1)
- HTRA2 (HtrA serine peptidase 2)
- FDFT1 (farnesyl-diphosphate farnesyltransferase 1)
- LDHAL6A (lactate dehydrogenase A like 6A)
- TRPC5 (transient receptor potential cation channel subfamily C member 5)
- MAP3K5 (mitogen-activated protein kinase kinase kinase 5)
- TLR6 (toll like receptor 6)
- TRPC4 (transient receptor potential cation channel subfamily C member 4)
- NR0B2 (nuclear receptor subfamily 0 group B member 2)
- DNAJB1 (DnaJ heat shock protein family (Hsp40) member B1)
- SLC22A6 (solute carrier family 22 member 6)
- SMAD3 (SMAD family member 3)
- LRPAP1 (LDL receptor related protein associated protein 1)
- FES (FES proto-oncogene, tyrosine kinase)
- HSPA5 (heat shock protein family A (Hsp70) member 5)
- TLR8 (toll like receptor 8)
- CEL (carboxyl ester lipase)
- SCN3A (sodium voltage-gated channel alpha subunit 3)
- FPR2 (formyl peptide receptor 2)
- LDHB (lactate dehydrogenase B)
- PHB2 (prohibitin 2)
- HPX (hemopexin)
- TLR4 (toll like receptor 4)
- CYP27B1 (cytochrome P450 family 27 subfamily B member 1)
- OSM (oncostatin M)
- SPHK1 (sphingosine kinase 1)
- ENO1 (enolase 1)
- TRPC1 (transient receptor potential cation channel subfamily C member 1)
- PPARA (peroxisome proliferator activated receptor alpha)
- HAND1 (heart and neural crest derivatives expressed 1)
- SCN8A (sodium voltage-gated channel alpha subunit 8)
- TLR1 (toll like receptor 1)
- TRPC3 (transient receptor potential cation channel subfamily C member 3)
- CCL2 (C-C motif chemokine ligand 2)
- MAPK1 (mitogen-activated protein kinase 1)
- CASP9 (caspase 9)
- TLR5 (toll like receptor 5)
- HSP90B1 (heat shock protein 90 beta family member 1)
- S100A4 (S100 calcium binding protein A4)
- TRPC6 (transient receptor potential cation channel subfamily C member 6)
- NR1H4 (nuclear receptor subfamily 1 group H member 4)
- HSPA8 (heat shock protein family A (Hsp70) member 8)
- FADD (Fas associated via death domain)
- PTH (parathyroid hormone)
- LDHA (lactate dehydrogenase A)

Set: proximale tubular epithelium cell line
